Organism: Homo sapiens
Source: miEAA, NPInter precursor

microRNAs (2):
- hsa-mir-181d
- hsa-mir-181c

microRNA set: NONHSAG030031
